Transcription factor: WRKY65 (AT1G29280) (part 3 of 3)
Species: Arabidopsis thaliana
Database: AGRIS AtRegNet

DAP-seq targets, PMID 27203113, continued:
ARO4, AT1G01660, GAPCP-2, AT1G33930, AT3G23175, AT1G76994, AT1G44608, AT5G51780, AT3G30390, AT5G43420, AT4G04670, AT5G35580, AT1G61660, AT5G23520, GAPB, AT1G31319, AT5G49110, PRH75, AT5G43910, AT2G31240, AT4G21700, ZW9, AT5G25920, AT3G52870, ZAR1,
AT3G27880, AT1G02070, AT5G08110, LTA3, AT5G05190, AT3G52120, CRK10, FBW2, AT3G21770, KT1, AT2G39640, AT3G17920, AT1G03070, AT2G17043, REV7, GFA2, PFA-DSP2, AT4G25410, ILL3, P4H13, HAT9, AT3G06780, AT5G05230, AT3G03845, AT4G33100,
AT5G10690, AT1G80880, PANK2, GGH2, SCPL45, AT4G26255, ISU1, AT3G47530, AT1G15480, RLP22, AT1G64560, AT1G79870, LACS4, AT1G07650, AT2G42760, AT5G06740, AT4G36510, ACS, AT3G51690, AT5G05120, KAT3, AT3G21352, AT1G36800, PUB19, AT5G44290,
LAS, GIK, AT3G29075, AT3G55646, AT2G14880, AT3G45390, AT5G39580, AGP6, AT5G13440, AT4G32765, MIR172c, AT5G55800, AT1G65850, Tudor1, AT4G30380, CLE18, AT1G55650, AT3G05730, PTR3, AT5G32520, AT3G14320, SUVH6, PP2-A7, AT4G27220, AT3G17070,
AT1G54905, AT5G05090, AT3G21781, BSU1, AT1G63730, AT4G40070, AT2G28970, PRXCA, AT3G29240, AT4G38660, AT1G55615, AT5G15080, AT1G33760, HCD1, AT3G61160, AT3G56930, PBD1, AT3G14560, NRT2.6, AT4G22285, AT2G40095, AT1G62490, AT1G15860, AT2G18570, EDS5,
NdhU, AT5G06540, AT4G37022, AT3G19940, NLA, GLR2.2, RPE, ZF1, AT2G03580, AT5G57230, NAC044, AT5G60010, AT3G45070, CYP84A4, PDIL1-2, AT3G20340, UGT76E2, POR, TPC1, AT5G57840, IDD12, AT1G58225, RABB1a, ROPGEF6, AT3G11560,
AT1G43171, PAKRP1, ABCI17, AT3G10195, TOE2, AT1G01150, AT5G53592, AT3G61270, AT5G45220, AT5G47530, AT3G11420, CCX4, AT3G12540, AT5G02710, PLC8, AT1G79470, AT3G17450, ABCG41, AT1G31355, GSA1, ERO1, CAM9, AT5G65920, AT4G03460, BAP2,
AT5G40800, GRI, AT5G18750, BHLH92, AT1G66830, AT3G56890, AT1G11125, AT5G37220, AT3G58090, AT3G44840, AT5G16470, AT5G64590, BGAL5, AT5G54920, AT4G28088, AT4G33760, CSLA14, AT3G20620, AT5G13240, P40, AT5G13560, AT1G09750, PEN1, MED8, AT2G25310,
AT3G15420, AT3G25720, LBD13, AT4G33550, AT5G51270, AT5G36160, RMA2, AT1G67410, AT3G42180, AT1G12870, AT1G35300, AT1G35210, GLR5, AT3G23900, FY, AT5G48960, AT1G65130, AT4G09950, AT5G51180, AAO2, AT4G14450, EHB1, AT4G22020, AT4G03490, AT1G16170,
AT1G47655, AT1G28695, AT3G63360, AT5G41835, AT1G61930, AT5G63990, LOG3, AT4G02410, AT3G32917, AT1G50450, AT2G03810, ZF2, MORF6, AGL57, AT1G34044, CSLA03, AT1G29465, AT3G57350, AT5G23430, Cand3, AT5G08650, CBL9, AT3G51360, AT4G31310, emb1967,
AT3G62510, GDI1, FC2, AT4G38200, AT1G53163, LCR71, AT3G23690, AT3G46170, AT2G25530, AT3G52240, AT1G23110, HMA3, AT4G11000, DGK1, AT5G08690, CNGC17, AT4G17240, JAL31, AT2G33255, AT5G49770, AT4G08450, AT5G35370, LEA, AT1G10900, SRF5,
AT3G01740, UTR2, AT5G55270, FRS1, MAPKKK13, EIF2, AT3G07620, AT5G08300, AT1G32928, emb2746, AT4G18460, DUR3, AT3G43826, AT3G58890, TNO1, AT5G15240, AT2G41640, AT3G04330, OFP8, GASA5, AT5G07810, AT1G11185, AT1G24062, AT1G20990, ALP,
EMB2766, MBD3, AT2G01600, SKIP5, NET1C, HMA2, AT2G41380, AT1G35170, AT3G57580, EMB975, AT4G07470, AT3G05510, RGTA2, BIP2, AT5G20950, VEL1, TCP20, GH9C3, AT5G22890, LOH1, GDPD3, AT5G60548, MOT1, AT5G10740, AT1G06090,
AT1G45244, PRX52, AT2G39580, SAL1, WRKY51, AT4G23610, BGAL7, NIP4;2, AT5G12340, NIP4;1, ZFN2, AT3G59765, DRT102, SEC, GLP8, FBH2, AT2G42955, AT4G34730, AT1G72890, CTF2B, AT4G04320, AT1G59725, AT1G68470, NAC047, PP2-A5,
AT1G76980, AT2G32220, LpxD1, CW9, AT1G13750, AT1G12938, MYB68, AT2G05435, AT1G68875, AT2G44760, PUB17, AT2G34350, AT3G10260, ABCG1, CYCD2;1, RGXT1, AT4G33467, EXL7, NF-YA2, AT3G22020, AT1G62270, AT1G68140, CEF, AT4G28160, AT2G15170,
AT2G31990, PMEAMT, AT4G31760, AT2G06296, AT2G23148, SUA, AT3G21300, PDV1, MIR162a, AT3G21338, KOR2, FTIP1, AT2G13665, AGP18, TPK1, AT1G27595, AT5G64690, AT4G06700, NGA3, AT2G40990, AT5G01250, CYP81D8, AT3G42520, AT1G01180, PIP5K9,
sks14, AT4G06548, AT5G23340, AT4G19930, AT3G04184, CYP81F3, HO4, A/N-InvC, AT5G25280, AT3G55160, AT5G37478, AT5G64480, TLP11, WRKY17, LQY1, AT2G05360, AT1G54450, AT2G38790, AT3G17230, AT1G32910, NF-YA10, AGL91, LSM3B, DDI1, AT4G14970,
AT3G01513, AT1G35830, AT1G27921, AT3G57640, AT4G16040, AT1G27170, AT2G44940, AT1G04330, AT3G09750, AT5G07910, SHM2, XIH, AT1G79600, MRH2, FRUCT5, AT3G58180, AT1G57580, ADT4, AT1G69050, AT5G41100, MYB92, HSL1, GRP3S, UGT74D1, WRKY15,
AT5G38396, AT4G35500, GGP3, AT3G53600, SP1L4, MAPKKK5, AT1G05790, AT1G26420, AGC2-1, AT2G20298, AT1G10865, AT3G57450, AT1G16225, AT2G47740, LAG13, MKS1, AT3G10970, RPL23AA, AT2G39710, PUP17, AT1G15540, AT5G63200, NSP4, AT1G51790, RPS5,
AT2G19910, SIS, AT3G22845, DOF1, EMB2730, CYP96A3, TAG1, CESA1, GUT2, PSBW, AT5G23903, AT1G22810, SAC52, AT1G45760, AT4G32460, LPA1, AT4G33060, MTM1, LSU4, UMAMIT37, VHA-A3, AT3G23600, SPL12, AT1G64035, AT5G23610,
U2.5, AT1G17277, AT5G63085, AT3G45180, AT4G08570, AT1G77330, ROPGEF2, AT1G69030, AT2G28810, AT2G02730, AT5G26630, AT5G25770, EXO70E1, MIR842, SIP1, AT4G24320, CAT7, UPS1, AT1G21070, TRN2, EMB2816, AT1G55365, AT1G66250, AT3G48650, GATA3,
CEN2, AT2G09994, PUM21, AT4G01110, GSTU28, AT5G01881, AT1G14780, AT3G50050, OFP18, AT1G44160, AT3G43610, TLP10, ACOS5, GLIP3, AT5G39581, AT5G11340, AT1G08210, AT5G05830, MEE4, AT1G48510, AT5G41670, AT5G25340, AT3G07750, AT2G22080, AT3G42970,
AT5G17930, TBL32, AT4G01290, APRR2, AT2G01560, LCR17, GRP19, IAR1, AT2G28120, AT3G10020, MPK6, AT4G16500, ORG1, AT1G59550, AT1G74840, CPK6, ASHH3, PSRP3/1, BETAG4, AT1G63480, AT1G66210, AT1G65295, AT5G64460, PLL2, FKF1,
AT5G25600, AT5G59680, AT2G37435, AT2G45920, CPK18, AT5G42440, AT3G59470, AT3G29000, AT4G22800, CDPK6, AT3G56720, RALFL31, AT3G03160, AT1G67880, AT3G02430, CDT1B, AT1G11300, AT1G15350, AT5G19750, AT3G50350, OASA2, HDG8, AT5G25260, AT2G36210, TRM3,
BAM6, AGL26, AT1G03820, RALFL21, AT1G65080, AT1G21730, AT5G17830, AT2G37780, HSFB3, RR12, AT1G77840, ACC1, CPK27, GLR1.3, AT3G59350, AT1G53430, AT1G28840, AT1G33200, AT3G17410, CRLK1, AT2G32380, GRL, SNL4, AT2G13170, AT1G06002,
AT4G19220, AT2G39160, AT5G10560, AT4G10520, PP2-A3, AT2G42690, AT3G42900, AT3G27150, AT2G35910, NHL8, AT1G45063, AT1G78922, LCR48, CRK14, AT1G28620, KING1, AT1G67570, AT5G59210, FKD1, AT5G07360, AT1G28680, AT5G51220, AT1G64540, AT4G00752, AT4G31615,
RAD54, AT3G26747, AT5G43040, GH9B16, AT3G15810, RALFL32, AT1G68110, AT1G12930, AT1G67720, JAZ10, SDE5, CER2, AT3G32050, AT5G39000, AT5G24316, AT5G42960, PRAF1, AT3G27390, AT2G39430, AT5G52810, AT5G28630, HB25, AT4G31350, AT4G13968, AT2G05133,
AT4G16141, AT5G28280, AT4G10140, PBRP, RPL24A, AT3G54366, AT1G79950, AT5G39532, ARIA, AT1G56060, TBP1, UBP1B, AT4G19400, DET2, AT5G40690, AT5G51800, AT3G42100, AT4G24050, AT5G07650, ILL6, HOG1, AT5G64735, AT3G53950, AT5G18180, AT5G28600,
RABA2D, AT2G02515, CKI1, RD22, AT2G41050, AT3G58770, AT2G34740, AT5G52660, ATCHX5, DET3, AT3G22150, AT5G05180, AT4G19720, GA20OX3, EXO70B2, GATA9, AT1G03390, iPGAM2, NIA1, AT1G50770, AT1G66553, SAUR21, AT5G12930, AT3G48570, AT5G63168,
TRM27, PUM6, JAG, AT2G33140, AT1G01540, AT5G57480, SOS2, FLA1, AT1G08390, AT5G66080, AT4G13180, AT1G76120, SHB1, AT1G15610, AT1G48268, TOPII, AT4G11290, AT1G34320, AT1G50930, OZS1, AT3G09830, AT2G20400, RPN1A, GER1, CalS7,
AT1G21580, AT1G15200, TT7, AT1G73210, AT4G30410, AT1G11160, PDIL1-4, AT5G24610, AT3G57958, CYP710A4, AT2G42060, AT4G33770, AT5G12880, TBL27, WRKY29, AT1G35570, AT5G49015, STT3B, AT4G38140, MYB61, AT5G11720, AT5G46890, AT1G49900, VRN1, AT1G30190,
AT2G28060, AT1G14600, AT2G22820, ATMS1, GID1C, KIN2, AT5G28487, AT3G50764, AT5G42320, FRS4, AT5G36240, AT4G22620, AT3G45730, RANBP1, IP5PII, MC2, AT3G04854, TBL2, AT4G15260, AT2G26360, AT4G17580, AT2G19050, AT1G11540, TT12, XND1,
AT5G51930, AT5G42765, AT5G39785, cwINV4, SAUL1, AT3G43955, AT1G08750, AT1G66310, ACR3, AT5G03390, CYCD1;1, AT3G54460, AT5G54780, AT3G12030, EDA11, AT2G41970, AT5G45605, MTHFR1, XYL1, AT1G80690, ATLIG4, AT5G62560, BCDH BETA1, PME2, CCR3,
AT4G22305, 5PTASE13, AT3G54520, AT3G58300, GALK, AT3G46110, AT1G13230, AT5G39535, CYP82C3, AT2G41451, AT2G46915, MIR159c, AT5G57510, AT5G49665, AT3G02700, AT2G04135, GA20OX5, AT4G38540, E2F3, UBQ8, HIT3, DES-1-LIKE, AT1G47813, GSTU8, AGF1,
AT1G69980, AT2G26370, AT5G55860, AT5G35207, AT5G54710, AT2G01400, LARP6a, RLP31, AT2G03250, AT2G04090, AT3G21080, ALDH3F1, AT4G17505, SUR1, SNAP33, AT1G17495, AT4G26830, AT5G45660, AT5G48560, FRO2, AT3G43890, MYB19, DABB1, EDA40, AT4G22660,
AT1G74750, UCP5, PEX11D, AT5G52800, PDIL5-4, AT3G20590, STP4, AT3G07260, ACS11, AT4G16530, SPD1, SEC8, AT3G20920, AT5G50801, RBOH F, MAF4, AT1G05510, WTF9, AT5G41280, RPS2, AT3G22690, AT1G13380, AT2G06822, GATL5, CLPB2,
AT5G38990, AT1G08350, SD2-5, YUC11, AT1G64190, AT1G78180, AT1G12451, PHI-1, AT1G34300, AT4G14390, AT2G22660, ANL2, GSTZ1, AT3G19530, AT4G22754, SKIP16, MIR447b, AT5G27750, AT1G30350, KU80, AT5G19473, NF-YA8, AT1G27670, AT4G39952, CKB3,
TH1, ARK2, RLP34, ABA1, HLECRK, AT5G10190, AT5G39570, AT3G49050, AT5G41060, AT1G09195, AT3G59830, CHX20, AT5G28145, EDA6, FOLT1, AT4G27270, AT5G48655, AT2G27315, MMP, AT2G34190, CST, TED3, AT1G56470, HMG2, DL1D,
AT1G31690, AT1G55830, AT2G40250, BTI3, AT3G01300, AT1G30700, ADF1, ROS3, MIR778, emb1579, AT2G17723, AT4G26130, XGD1, CAF1b, PPa4, AT4G32360, BPS1, PLC1, AT1G11370, AT1G17640, AUD1, AT1G18170, NADK1, AT3G30859, AT5G53720,
AT3G22410, NRPB5, AT2G05970, RGD3, GNA1, AT4G40050, ZWI, FLR1, RFC3, AT2G40050, SYN2, AT5G38905, GGT1, ML5, AT2G42100, AT2G38970, AT4G08990, AT2G40230, AT3G15115, FASS, SPPL2, AT3G26720, UPL6, CMPG2, AT3G15310,
WAG1, AT5G52055, AT4G03965, AT1G77750, AT1G76610, AT2G28200, NUDT4, LSM6A, AT1G12160, AT1G11050, AT3G22072, AT1G54890, AT3G26140, UBC12, ANK1, AT2G34330, AT1G66910, AT4G20860, ABCC11, AT2G20280, AT1G33900, AT3G54500, AT3G09440, AT5G03420, PTAC12,
EXPA9, AT4G31630, LON3, AT2G18162, AT4G24070, CYP705A12, AT2G39040, AT2G23520, PHOS34, CYP705A8, RD19, KIN1, AT5G60615, AT5G47445, AT1G77730, MYB39, AT1G25886, AT3G06130, AT1G63580, PUM18, AT1G74910, ATL15, AT1G07280, SPL14, AT3G48660,
IOS1, SCPL19, AT1G09176, KCS18, MIR173, AT1G48070, AT4G03480, hemb2, PH1, AT1G26130, PBCP, HVA22F, MAP70-5, AT4G25620, AT4G33140, AT1G30340, AT2G04115, AT3G50010, AT4G31985, PLP8, SEC14, AT2G07240, PYL7, AT1G22767, JAZ6,
AT5G57785, AT2G20350, AT4G31000, TLP4, MGP3, AT5G39020, MIR863, AT5G53100, AT4G09130, HB-7, AT2G20110, AT5G28285, mtACP2, CERK1, scpl16, AT3G46186, AT5G56960, AT1G51850, AT1G32670, AT1G15530, AT1G09820, AT1G05136, CZF1, AT2G26470, AT5G21280,
AT1G73602, AT1G50920, WIT1, DSPTP1, PDE149, AT3G51350, AT1G63820, AT2G42460, UGT71B5, ETG1, AT3G07300, CAMBP25, AT1G47400, AT2G36854, AT2G15300, AT5G22820, AT5G44450, AT1G12423, RR21, AT1G62301, NRPC1, DTA2, AT1G61370, AT4G16146, AT5G42330,
ENODL3, AT5G63500, DL1C, CRK11, CID5, HSFA7A, AT1G41840, AT1G33790, THM1, SWEET7, AT4G21910, AT1G34360, LINC4, FH19, RPS15, AT5G28310, AT3G12390, AT1G25520, SUMO3, OPT7, AT2G33760, AT2G45360, AT5G55180, AT2G33350, GPAT2,
AT3G09410, AT1G36350, AT1G80130, AT3G49210, AT1G05675, AT3G55840, AT4G36010, WRKY71, AT1G60075, RSW10, AT5G59500, AT5G16880, RST1, AT4G15720, MPK2, CYP71B14, AT5G43175, VDAC1, CYP705A28, AT4G01270, AT1G54610, AT1G15045, PUB43, VAD1, AT1G65365,
AT1G29850, KAT1, SUC1, CYCH;1, AT1G15405, CYP735A2, PYD2, SGT1A, GBF4, WRKY50, AT4G24330, AT5G63340, AT4G26550, AT4G31430, AT5G28580, AT3G60420, AT4G26483, AT3G06142, AT1G45231, AT4G29780, AT5G50310, AT5G01130, TERT, LCR60, AT2G36402,
LAC3, TPP, OASC, PUB12, WNK4, AT1G15885, AT2G02440, MAP65-8, AT4G16190, BAT1, ACA1, AT5G45170, AT4G33080, AT3G33530, AT4G27810, DGK4, ZAT11, AT4G31210, CYP78A6, Kin3, GH9B8, AT3G11860, AT3G60940, CHX9, AT2G16535,
AT3G16300, VAMP725, AT2G17000, AT3G62120, FAB1A, PEP7, TRY, SRO2, AT3G33215, AGL20, AT5G03377, MYB94, ABCG12, AT1G04360, RLP52, AT5G38260, AT2G33435, TBL28, UGT72E2, PPR2, SOFL1, AT5G45240, HB5, AT1G17860, AT4G37900,
CRK2, AT3G20150, AT3G17750, LCR83, AT5G48420, AT3G48860, RPL27, CPK17, CAM3, MYB73, AT1G21670, AT5G45570, AT1G79740, PUB54, AT1G50660, ATG2, AT3G52105, AT4G38480, THE1, ERCC1, SPDS2, AT2G24600, AT1G10745, ARAD1, SAC9,
NCED3, AT1G26200, AT5G64090, AT2G26270, LACS9, AT3G11920, PBS1, AT2G40995, AT5G20060, AT5G29613, AT3G14330, AT1G20015, AT1G15840, AT3G62500, AT4G12545, AT5G24318, AT5G45520, KCO5, AT5G12410, AT4G36770, AT2G35380, EME1A, AT1G21550, AT1G62050, AT1G16445,
AT2G15327, AT5G42250, AT3G03828, AGL95, MS5, A/N-InvB, AAT, RABA1e, ATXR6, iqd32, AT3G60961, AT4G00955, HR4, NUDX26, AT5G54370, ADR1-L1, AT3G45095, RTFL11, DHAR3, AT3G04540, AT5G60710, AT2G17740, XBAT31, CYP81D1, PSD2,
AT5G47050, PTR1, GS2, MEE34, RID2, AT1G76620, GPAT6, AT4G15670, AT3G49480, AT3G58310, AT3G17780, AT4G28380, AT3G25130, AT4G13130, Cand1, SNG1, AT1G63750, NAI1, HRGP1, S6K2, AT3G04750, AT2G07635, AT1G52670, AT1G04680, AT1G11145,
DSEL, AT5G37480, AT4G03020, EDA39, AT1G73760, AT5G46080, AT1G72530, GAMMA CA1, RUP2, GTR2, RAP2.6, AT5G24250, MDHAR, AT2G01010, TAP46, AT5G01350, AT1G49800, AT1G60830, AT2G28620, AGL31, AT5G14940, AT3G62630, ZTL, AT3G27420, AT4G20770,
MSS1, AT3G55410, TGA9, AT1G05925, AT5G51490, AT4G39780, AT1G54880, AUX1, GA2OX4, AT1G19000, AT1G60760, CUL3, AT3G29725, CSLG3, NAC083, CYP96A5, AT5G08680, BGAL12, AT4G02920, SEP1, AT5G25451, AT3G14475, WRKY3, CRK24, AT2G05000,
EDA36, AT1G11220, LCR16, AT3G60200, AT2G05160, AT1G05650, AT3G51057, AT5G21090, CSTF64, AT5G11130, PHS1, RHS17, RSH4, AT3G60090, PUM19, AT1G50659, CIPK13, AT1G56020, AT4G17520, RGA1, AT2G38660, AT5G27925, AT3G58510, AT5G50330, AT3G47490,
GLP5, CYP705A5, AT2G17590, CIP111, AT5G43196, MIR160b, ATG8G, AT2G45850, ATS1, STP1, PRK, AT1G32780, AT4G06610, AT1G62090, TH9, AT5G35526, AT3G07540, AT5G38030, AT1G35535, LYK4, AT5G66490, SMO1-2, CML43, AT1G49230, HOL2,
MYB12, AT5G66790, AT5G20090, MPK17, PHB3, GulLO2, AT5G65925, ALD1, MYB7, AT5G01960, AT1G43980, AT5G03640, TUA4, AT1G65845, AT5G12850, AT1G62250, PGGT-I, AT1G23610, TOP1BETA, sks9, AT5G52850, LTP12, LHT2, AT1G80400, AMT1;1,
AT1G30755, SVL2, AT2G03500, NAR1, TBL7, AT3G50300, AT4G19860, SNRK2.2, AXR1, AT1G21520, MIR168b, LBD16, AT5G60750, AT4G10070, AT2G29065, AT3G25950, AT3G09735, AT1G13550, AT5G13980, WRKY8, FBA6, AT3G20155, DPL1, EICBP.B, SGT,
DDB1A, PER64, AT1G15870, RHA1A, AT3G54790, AT4G05497, CRK38, AT4G16960, AT3G56750, LOS1, LACS1, AT5G07710, PPC1, AT2G21860, AT1G18910, AT1G69150, AT3G19850, AT5G44530, DCAF1, IAA7, CYP702A7P, pPLAIIIbeta, TIP1;3, PRR7, AT1G03457,
AT2G02690, AT2G44260, TIP1, LCBK2, AT1G26610, AT4G21437, WAKL6, AAP5, AT4G24060, ALMT12, ATCSLA09, AT1G17010, COBL8, AT5G12220, AT1G76350, ABCB17, ATL2, GLR2.1, BSK3, AtSec20, SPI, GTE2, AT2G33890, AT3G62580, UMAMIT2,
AT2G39960, AT1G67920, BAC2, AT3G48510, CESA10, IPT7, PHT1;9, AT4G26480, AT2G34620, ABCI12, AT3G32029, AT3G30222, AT3G61790, WRKY23, AT3G44150, MIM, LYK5, AT5G06490, AT3G48208, AT3G46690, AT3G48820, MYB47, AT5G19580, SYP131, AT2G14878,
AT3G26930, GATA27, TIM, AT1G60783, AT2G35250, AT5G57500, AT5G28635, PAO1, PPX2, AT4G18670, AT3G14430, AT1G56310, AT1G05960, AT1G75810, PBA1, AAP6, AT5G54148, CK1, ALDH10A9, AT5G57750, AT3G49744, AT1G74350, AT1G16510, CYP78A9, AT1G63205,
AT4G02250, ASY3, BSK7, IPP2, AT5G37450, HCF152, AT2G44040, AT2G25410, AT1G11170, AT5G11560, AT1G10310, AT4G32470, ECP63, BAG3, AT3G07580, PMT5, AT3G46990, AT2G16380, AT5G55840, CYP708A3, NP1, RR3, DIR6, AT5G40810, AT5G04550,
SK13, AT3G26490, AT5G64541, AT5G17150, AT1G70570, PMEPCRA, AT5G52450, AT5G19350, VIN3, AT5G06520, AT5G58840, CBL6, GATA10, AT3G61198, AT5G41720, AT3G51340, CAX2, AT2G47640, XTH18, GAD, SOG1, AT1G16260, AT3G48760, AT4G38030, AT2G33930,
AT2G18938, AT1G60095, CYP78A8, RPB5D, AT2G21480, CPK32, AT5G06480, OCT2, AOP1, TDX, AT4G04972, AT4G24310, ABCG34, AT5G13940, AT2G03100, AT4G27510, AT1G58265, AT4G39060, AT1G21680, AT1G53110, EXT13, UBC20, AT1G61900, CYP706A3, AT5G05140,
AT4G21950, AT3G54150, ENODL4, AT3G29220, LOX2, AT5G05300, AT5G03100, CLASP, NUDX13, AT3G21940, EXO70H5, RLP15, PAO3, AT4G19985, AT1G30720, CuAO1, AT5G23989, AT1G23230, AT2G23450, AT2G36255, AT2G30220, LCR34, GONST4, AT4G28706, AT1G78780,
AT4G32030, UBQ9, AT1G59910, AT3G49200, AT1G29250, AT5G61350, WRKY47, AT4G08850, ABA4, HVA22K, AT3G51440, BARS1, AT4G32378, EFE, ATPQ, NF-YC8, FOLK, VND7, EDA21, AT1G31274, AT4G22230, AT1G26850, AT3G03852, AT1G78250, PLP5,
AT3G61028, AT3G61560, AT3G07273, AT3G18950, AT3G27950, AT2G13180, RABA5a, AT1G03610, AT3G16560, AT4G36791, AT1G27020, AT3G58330, GSTU11, RSH3, ACS5, UAP56a, AT1G60890, AT3G60780, AT1G55680, AT5G22390, scpl18, AT4G03635, AT3G42792, AT5G47740, UFO,
AT3G58280, AT2G39490, ADNT1, AT3G62735, AT1G30910, SYP122, AT1G59710, AT3G11580, MAT3, AT2G11240, AT5G57120, AT4G13990, AT2G34990, NMT2, AT1G51645, AT2G04110, AT1G43280, AHL20, AT5G22690, AT5G01732, AT1G59960, AT1G61260, AT3G58390, AT1G03370, LBD41,
ALG10, AT3G14840, AT5G25470, AT2G11220, AT1G26640, AT2G04210, AT3G19800, AT1G64830, PGI1, AT4G36150, AT5G55150, AT3G15130, AT1G76530, AT5G44600, AT5G38975, AT1G35900, AT1G55265, AT5G38270, CAT2, AT4G25672, AT4G22840, AT5G25050, VPS26A, AT1G31050, NIP3;1,
TTL4, AT4G28030, Tudor2, NDL2, PIT1, AT3G13845, AT1G20480, AT2G28870, AT2G44735, AT1G64405, AT2G46662, EXPA1, PME44, AT2G07180, AT3G27400, AT4G00893, ADF2, AT4G26920, AT2G16530, CYP38, AT4G13050, AT3G42280, AT1G52120, AT5G65480, AT1G60420,
AT3G07340, VIIIB, AT5G12420, AT4G04120, AT5G67410, AT4G25370, XT2, AT1G66710, AT5G48140, CAMS1, AT5G36080, FRO8, AT1G80570, AT2G21230, SFC, AT3G48237, AT3G18773, LUH, AT1G30060, AT2G28750, AT1G20795, CYP89A3, AT5G37610, AT5G01120, AT5G45000,
AT3G07190, ST4C, AT4G15070, AT2G39410, CYP83B1, AT5G42010, AT3G47830, AT1G71950, AT4G38260, WAG2, AT3G11960, LHCA4, AT5G44680, AT5G49138, AT4G30350, AT2G09795, AT4G32060, OZF2, AT4G33620, AT3G57760, AT2G04510, FBD1, AT2G47250, AT1G06135, RBP47A,
AT1G54700, SUMM2, YUC2, AT1G24140, AT2G24250, PEX11A, AT2G44360, MTM2, AT5G67460, GSTF5, CHR38, AT4G14920, AT4G34660, NUDX25, AT1G51610, PAP9, AT4G11500, AT4G17690, AT2G30840, AT5G51730, DEG12, AT4G08550, AT1G28400, AT5G62970, AT4G10925,
NRT2.2, EIR1, AT1G68860, EXO70F1, AT3G62260, AT1G72175, AT1G49870, UPI, AT1G25570, AT1G24657, SYP41, AT1G10090, AT1G15090, AT5G57040, PSK2, AT4G37190, AT4G05040, AT4G39230, AT1G48780, RWP1, AT4G11810, AT1G51860, AT2G44340, LTI65, LOG6,
AT3G49770, AT3G59570, 3BETAHSD/D2, AT4G27560, AT4G37560, AT5G14430, AT1G80620, LSF1, AT3G48460, IBR5, AT5G56350, AT3G54740, ANNAT4, AT5G13890, RIP4, OFP16, AT3G02420, CYP71B24, AT3G16270, AT5G66240, SDR5, TBL21, AT3G63270, AT5G18650, AT1G48625,
MYB85, AT1G24320, AT1G27100, AT4G31460, AT5G06570, AT1G80530, AT3G20730, AT3G12977, AT1G17970, AT3G54000, NPR4, AT3G12040, AT4G18630, OBE2, SWEET12, AT3G06620, AT1G20430, AT1G54920, MT1A, AT4G19570, GH3.9, VPS54, AT1G74450, ORP3B, XTH29,
AT1G22720, CCR4, AT3G44980, LOX4, AT3G17140, AT3G03855, AT1G44060, RFR1, UBC25, AT5G57210, AT5G37442, GCH, ORC1B, AT5G58150, KAN2, AT1G15290, AT4G17150, AT3G52920, ATRBP45C, AT5G64850, AT3G49400, AT3G55470, IDH2, PMSR2, RGXT3,
sks8, AT4G11190, AT3G26950, AT3G59210, AT2G11940, AT5G51410, AT5G11242, RK1, AT4G05060, AT1G60060, AT2G25409, AT2G45750, AT4G16140, AT2G24370, CSLC5, AT2G47120, AT4G40020, AT5G36010, AT3G45660, mtHsc70-1, AT3G19250, PP2C5, AT3G04960, AT3G14030, PYR4,
SVL4, AT2G46620, AT5G03140, AT1G53180, AT1G33590, AT4G06534, HAK5, AT1G05660, CNI1, AT1G23950, FTSZ2-2, AT1G70420, AT2G10950, AT5G39900, AT5G58595, AGD9, AT5G53486, AT4G13760, AT4G03260, TPR9, AT5G01734, AT5G18220, AT4G34180, AT3G08820, AT3G42255,
AT5G30490, VDAC2, AT4G20450, AT3G04721, AT4G08360, AT3G18640, AT5G46730, AT2G11910, AT1G69520, AT5G17500, AT1G63530, AT4G01780, AT1G16916, AT1G64610, ARCK1, AT5G47420, EMB3137, MEE39, AT1G09620, UBP20, AT2G40070, AT1G12411, AT1G21960, AT5G38600, NRT2:1,
AT4G40011, ACI1, AT1G66930, AT4G08097, AT2G13146, AT1G75770, AT3G01380, AT3G45260, AT3G07230, AT2G24735, WLIM2b, AT1G33612, AT3G56880, AT3G04717, BGAL1, EXO70H2, AQI, AT3G32435, AT2G33910, LSH6, AT1G73970, AT2G28920, ENGase85A, AT1G03890, TLP7,
AT1G74330, emb2739, AT1G27120, LBD24, AT2G18210, HSI2, MYB29, AT2G04740, AT3G05755, CKA1, AT1G55430, AT2G20790, AT5G45760, AT1G16858, NEK6, UGT84A2, AT5G41540, ZIP8, AT4G14226, ASA1, DELTA-OAT, AT3G10590, AT2G11150, AT1G67900, BBX18,
AT2G21020, AT5G01660, AT3G27220, AT5G21060, AT3G27120, AT4G22810, AT3G28650, AT1G14570, AT1G75290, AT4G36180, AT2G11190, EPC1, AT3G25260, EBS5, AT3G58340, CNBT1, CYP710A3, GID1B, AT4G18000, AT5G44820, emb1441, AT1G18560, UGT75B1, AT3G51250, WRKY26,
PUX4, ABCB20, AT5G28927, HCAR, AT1G11320, AT3G28550, RAB8C, AT1G68200, AT3G49190, MMD1, AT1G10340, AT3G04545, SPDS3, AT5G25930, AT4G07475, AT2G11170, AT1G80610, AT5G55560, AT1G72950, AT4G36230, AT4G09360, VGT1, AT2G02060, AT5G37474, AT1G58130,
AT2G24693, AT1G08710, AT5G54220, AT2G45630, MIR165a, AT1G44770, ARI5, AT3G15350, AT4G34103, ABCB15, ASPG1, WAKL4, AT1G19310, AT1G11920, AT5G03905, AT4G17610, AT3G15650, FDM4, ERH3, AT1G47950, AT5G59662, AT5G67430, AT3G63070, ML1, AT1G78060,
MTPA2, AT1G56540, LIP1, AT3G25600, GSTF2, ATCAD4, CXIP2, AT4G12360, AT2G13910, AT1G21380, CRU3, AT1G51230, AT3G20360, EDA31, AT3G19025, SPL2, AT1G21528, pEARLI4, AT3G13210, AT2G34810, AT3G09385, IAR4, PSD1, AT3G27360, SYN1,
AT2G15760, AT1G32950, IQD25, TOM20-1, AT3G17340, AT2G20320, AT1G25530, AT3G53668, AT1G80450, AT5G41590, AT5G12000, MYB96, AT3G21351, AT5G53830, GAUT6, AT5G40275, AT2G30780, AT5G28000, AT4G08691, EPF2, SPA2, AT4G01335, TRM23, CLE13, AT5G40348,
AT5G19700, AT4G18660, NS1, AT3G61690, AT3G21960, AT5G37150, ZIP3, COL5, FBP7, AT5G15260, SRO5, AT3G48630, AtMYB103, AT5G44575, TTG1, AT4G28703, AT5G02910, AT4G04960, AT5G32800, AT1G33817, AT5G03495, GER2, ETT, VSR5, AT5G06270,
ATPMEPCRC, AT5G20050, XF1, ALY1, AT3G57460, AT2G05786, AT2G40745, AT5G67020, RALFL27, AT5G02930, AT2G45434, AT1G77095, RLP11, ELF4-L2, PDF1.2c, AT5G46490, NUDT17, AT4G30910, AT4G14610, ckl12, AT5G07580, AT5G56850, GOX1, TAF2, AGL42,
AT1G05085, LRL2, CPK21, MYB3, CAL, AT1G33840, AT2G03972, AT3G55050, AT5G42930, IDD1, PRP40A, AT4G16800, AT1G30050, ERF7, CYP705A13, AT1G61770, LOX5, AT1G10040, AT5G14130, AT5G37072, AT3G13662, AT5G35740, MSI2, AT5G47250, ARI8,
AT5G44990, VCL1, GRF10, AT3G09585, ARGOS, AT4G01460, AT3G54100, FTM1, AT1G63220, AT4G14780, AT4G07940, AT5G28300, AT3G13403, KIPK, AT5G50290, AT3G07280, Rap2.6L, AT1G31370, GulLO3, AT1G53620, AT4G08230, AT5G11290, AT2G37680, CHR17, AT3G49130,
AT5G46070, AT5G16110, AT4G29750, PERK9, AT2G11950, AT4G28080, AT1G21280, AT2G22610, CIPK17, I-2, AT4G00070
